Bombesin-like receptor 3 (BRS3)
Therapeutic Target Database, literature-reported target

Gene: BRS3
Synonyms: Bombesin receptor subtype-3; BRS-3
Function: Role in sperm cell division, maturation, or function. This receptor mediates its action by association with G proteins that activate a phosphatidylinositol-calcium second messenger system.

Drugs by highest clinical status
Investigative: MK-7725 (agonist)
